asphyxiating thoracic dystrophy 2
Caenorhabditis elegans, Alliance of Genome Resources disease annotations

An asphyxiating thoracic dystrophy that has material basis in homozygous mutation in the IFT80 gene on chromosome 3q25.

Identifier: DOID:0110086
Synonyms: ATD2; short-rib thoracic dysplasia 2 with or without polydactyly; SRTD2
Parent terms: is a asphyxiating thoracic dystrophy; is a autosomal recessive disease
Evidence codes: IEA electronic annotation

Associated genes (1):
- che-2 (WD_REPEATS_REGION domain-containing protein): implicated via orthology, IEA based on IFT80 (Hsa), Ift80 (Mmu), ift80 (Dre)
